Organism: Mus musculus
Source: miEAA, GO Annotations indirect mature

microRNAs (1):
mmu-miR-129-5p

microRNA set: regulation of satellite cell activation involved in skeletal muscle regeneration (GO:0014717)
